# negative regulation of metanephric comma-shaped body morphogenesis (GO:2000007)

Organism: Homo sapiens
Source: miEAA, GO Annotations indirect mature

microRNAs (1):
hsa-let-7i-5p
